# positive regulation of RNA biosynthetic process

Organism: Mus musculus
Source: miEAA, miRPathDB GO Biological process mature

microRNAs (6):
- mmu-miR-135a-5p
- mmu-miR-135b-5p
- mmu-miR-186-5p
- mmu-miR-1932
- mmu-miR-2861
- mmu-miR-450a-5p
